Galloway-Mowat syndrome 6
Rattus norvegicus, Rat Genome Database disease ontology annotations

A Galloway-Mowat syndrome that has material basis in homozygous or compound heterozygous mutation in the WDR4 gene on chromosome 21q22.

Identifier: DOID:0061289
Synonyms: GAMOS6
Parent terms: is a autosomal recessive disease; is a Galloway-Mowat syndrome
Evidence codes: ISO sequence orthology

Genes annotated directly (1):
- Wdr4 (WDR4 tRNA N7-guanosine methyltransferase non-catalytic subunit): ISO from OMIM; ISO from ClinVar PMID:25741868
